islet cell tumor
Mus musculus, Alliance of Genome Resources disease annotations

A pancreatic cancer that is located in the pancreatic islet cells.

Identifier: DOID:1799
Synonyms: endocrine pancreas cancer; islet cell neoplasm; islet cell tumour; islet of Langerhans tumor; malignant pancreatic endocrine tumor; malignant pancreatic endocrine tumour
Parent terms: is a neuroendocrine tumor; is a pancreatic cancer; is a Pancreatic Neoplasms
Child terms with annotated genes: pancreatic endocrine carcinoma (9); non-functioning pancreatic endocrine tumor (2)
Evidence codes: IEA electronic annotation

Associated genes (4):
- Cdk4 (cyclin dependent kinase 4): marker via orthology, IEA based on CDK4 (Hsa)
- Atrx (ATRX, chromatin remodeler): marker via orthology, IEA based on ATRX (Hsa)
- Daxx (Fas death domain-associated protein): implicated via orthology, IEA based on DAXX (Hsa)
- Pcsk1 (proprotein convertase subtilisin/kexin type 1): marker via orthology, IEA based on Pcsk1 (Rno)

Further genes annotated to more specific terms (9):
- Btc (betacellulin, epidermal growth factor family member)
- Cdk6 (cyclin dependent kinase 6)
- Igf1r (insulin-like growth factor I receptor)
- Men1 (multiple endocrine neoplasia 1)
- Met (met proto-oncogene, receptor tyrosine kinase)
- Mgmt (O-6-methylguanine-DNA methyltransferase)
- Pgf (placental growth factor)
- Slc2a2 (solute carrier family 2 (facilitated glucose transporter), member 2)
- Sstr4 (somatostatin receptor 4)
